Organism: Caenorhabditis elegans
Source: Gene Ontology annotations
Aspect: biological process
Evidence codes: IEA electronic annotation

Genes annotated directly: involved in, IEA (5):
- cdd-1 (Cytidine deaminase)
- adk-1 (Adenosine kinase)
- umps-1 (Orotidine 5'-phosphate decarboxylase)
- cdd-2 (Cytidine deaminase)
- F38B6.4 (Phosphoribosylglycinamide formyltransferase)

Further genes annotated to more specific terms (269):
adal-1, ndx-3, gpdh-3, vha-12, prps-1, nnt-1, mce-1, W03D8.8, C37H5.13, pnk-4, ZK632.4, upp-1, acy-3, B0001.4, sucg-1, Y71H2AM.6, Y57G11C.3, qns-1, gda-1, Y69A2AR.18, parg-1, Y82E9BR.3, F57F4.1, T25B9.9, T28F3.5,
atp-6, T07D3.9, aldo-2, H14E04.2, magi-1, ppcd-1, F52B11.2, gpd-3, C26D10.4, sahd-1, C05C8.7, adsl-1, fitm-2, acs-17, F09E5.3, T22B7.7, gcy-11, B0035.3, gfat-2, D2021.4, mdh-1, gcy-13, atp-5, gpd-1, atp-3,
pde-2, pde-4, mig-23, asg-1, gcy-1, F58H1.3, F19B6.1, mvk-1, gcy-7, atic-1, dhp-2, F08F8.7, gmpr-1, nmat-2, rpia-1, mlcd-1, gcy-15, R04F11.2, Y43F8C.13, gcy-27, gars-1, pyr-1, gcy-17, ger-1, pfk-1.1,
Y50E8A.6, let-754, pfas-1, dhp-1, F40F8.1, gcy-19, alh-8, pnk-1, uda-1, enol-1, Y92H12BL.5, T05G5.5, ZK673.2, K03H1.13, aprt-1, rml-1, let-268, pgk-1, idh-2, dlg-1, T01D1.4, C50D2.7, gcy-3, tpi-1, gna-1,
gpd-2, gcy-18, gmps-1, ipgm-1, Y65B4A.8, gcy-22, F54D5.7, T26E3.7, odr-1, tir-1, gcy-37, K02F3.2, parg-2, hmgs-1, gcy-35, R12E2.11, ZC262.5, hap-1, daf-11, daf-22, nadk-2, dhod-1, aldo-1, kmo-1, R09H10.3,
asb-1, F17C8.9, T05E7.1, F13E6.2, W04G3.5, hxk-2, F58F12.1, slc-25A18.2, C17C3.3, spe-5, upb-1, ndx-9, paic-1, gcy-20, gspd-1, acs-19, mmcm-1, bus-5, acy-2, F32D8.13, C01G10.9, ZK697.8, asg-2, pyk-2, gcy-14,
gcy-31, hint-1, R107.2, atp-1, ndk-1, ppat-1, gcy-12, F25E2.3, gpi-1, ntfc-1, asb-2, gcy-34, ctps-1, ampd-1, nth-1, fard-1, gda-2, guk-1, pyk-1, sqv-6, dtmk-1, nprt-1, acs-4, T03F6.3, dpyd-1,
vha-13, ntp-1, tald-1, ndx-4, D1005.2, gcy-29, bre-1, ndx-2, C50F4.16, gmd-2, B0228.7, dcs-1, acly-1, ZC373.5, slc-25A18.1, dlat-1, pdha-1, C17C3.1, hxk-3, figl-1, hxk-1, nhr-114, acy-1, acly-2, argk-1,
hpo-18, nadk-1, pdhb-1, R53.4, gfat-1, gcy-5, atp-2, uggt-2, gcy-36, C29F7.3, Y87G2A.2, gcy-21, gcy-32, K07E1.1, gcy-9, R05D3.6, acy-4, exc-12, K05B2.4, apy-1, hprt-1, tyms-1, gcy-4, Y48B6A.13, F38B2.4,
F38E11.6, atp-4, gcy-23, unc-33, kynu-1, gcy-8, idh-1, gpd-4, cox-5B, adah-1, flad-1, gcy-28, thk-1, hmgr-1, gna-2, pod-2, pps-1, rfk-1, ndx-8, gcy-25, pnp-1, unc-32, F42F12.4, haao-1, dhs-28,
gcy-33, gcy-6, dlat-2, uggt-1, ZK643.2, tag-335, vha-10, T22D1.3, pgm-2, adss-1, pgm-3, cyc-1, pfk-1.2, C31H5.6, sqv-4, ahcy-1, sqv-1, nmat-1, suca-1

GO term: nucleobase-containing small molecule metabolic process
The cellular chemical reactions and pathways involving a nucleobase-containing small molecule: a nucleobase, a nucleoside, or a nucleotide.
Identifier: GO:0055086
Synonyms: nucleobase, nucleoside and nucleotide metabolism
Parent terms: is a nucleobase-containing compound metabolic process; is a small molecule metabolic process
Child terms with annotated genes: nucleoside phosphate metabolic process (246); nucleobase metabolic process (22); nucleoside metabolic process (24); nucleobase-containing small molecule biosynthetic process (7); nucleobase-containing small molecule catabolic process (10)
